PMC6759764-mBio.02016-19-st003.xlsx-up Fold 1 5-SYMBOL
Homo sapiens, Enrichr library Rummagene signatures

Study: PMC6759764
Set type: gene sets mined from supplementary tables of open-access papers
Resource: https://rummagene.com/

Labelled up (27):
ATP1B1, CIDEB, HSPE1, MT1X, CHDH, PSAT1, FAM117B, EMP1, IFITM3, LFNG, ANXA1, CENPF, EWSR1, CD93, ABRACL, LPCAT1, IFITM1, F12, TMEM45A, PAQR7, B4GALT1, CMSS1, CCDC34, DPYSL3, EGR1,
PIM2, MT2A
